# chemical compound excretion: increased (ethyl hexanoate)

Organism: Saccharomyces cerevisiae S288C
Source: Saccharomyces Genome Database phenotype annotations

Genes whose perturbation gives this phenotype (1):
- FAS2 (trifunctional fatty acid synthase subunit FAS2): unspecified, classical genetics PMID:25787154

Parent terms: is a chemical compound excretion: increased
